# ATF6B (activating transcription factor 6 beta)

Organism: Homo sapiens
Source: ChEA3 tissue library, adipose
Content: genes co-expressed with the factor in samples of this tissue

Co-expressed genes (300):
CSNK1D, GDI1, BAG6, PPIL2, SRRT, PRR14, TBC1D17, SSBP3, FHIP2B, TMEM214, SH2B1, TMUB2, USP21, PEAR1, RELA, SGSH, HDAC7, SYVN1, NUCB1, SUPT5H, ZMIZ2, CDK11B, SMPD4, SORBS3, SNRNP70,
RAB11B, MBD1, OTUD5, CENPT, CUEDC1, PTMS, GNAI2, RING1, CAMTA2, AKAP17A, CRTC2, SART1, MINK1, SCAMP2, PBX2, SF3B4, PIAS3, HDAC10, NLGN2, STARD3, APBB3, SH3GLB2, LTBP3, MED25, PHF1,
LZTR1, SF3A2, DVL3, DXO, SF1, CDC37, ZDHHC8, FRS3, CHERP, MBD6, STING1, PCED1A, RNPS1, ATG4B, ARAF, GLYR1, ARF1, CDC42EP1, TRIM26, GNA12, SHKBP1, INPPL1, MED15, NISCH, CHMP4B,
HSPB1, RANBP3, CTSA, NPEPL1, ARHGAP1, C20orf96, ATXN2L, CPSF1, ACTN4, SLC12A4, ARHGEF1, LEMD2, STAT6, TMEM109, CIZ1, EHD2, TAF6, TSPAN9, TAF1C, PLD2, DTX3, MAN2B2, PPT2, TMEM184B, IFFO1,
PYGO2, INO80E, KIFC2, ZNF865, TBCD, WRAP73, FAM234A, LRCH4, LPCAT4, GGT7, PXN, MAPK3, UBA1, YIPF3, FBRS, PELP1, RUSC1, RGL2, MLLT1, ARHGAP33, IDUA, CRTC1, ARHGEF17, MYL9, MEN1,
VARS2, EHBP1L1, LCAT, MOGS, GGA3, CSNK1E, ARHGDIA, KAT2A, GORASP1, RXRB, INTS15, STK11IP, CDK9, ACD, CDK10, TBC1D25, SLC16A5, SHFL, NXF1, TMEM8B, TRIP10, WDR6, LENG8, ACIN1, SSH3,
CAPNS1, GAA, ATAT1, ENGASE, TUBG2, MED22, HNRNPUL1, TMEM259, FBXL6, CLK2, CPNE1, DNM2, ZNF692, TTC31, HDAC6, NPDC1, SLC35A4, INPP5E, NPIPA1, PLBD2, COASY, WASH2P, C11orf68, CDK11A, RP4-800G7.2,
CYBC1, LIMS2, AKT1S1, U2AF2, FLOT2, PRICKLE4, RHOT2, LAMB2, TMEM86B, QTRT1, RAB11FIP3, SETD1A, RAB5C, DPAGT1, RUSF1, TIMP2, PRKCSH, TUBGCP6, CCDC154, FLOT1, CYB5R3, TNPO2, LDLRAP1, PTBP1, CALML6,
RTL8C, NPR2, EMD, ULK1, TEPSIN, AEBP1, AC005077.14, UBE2I, EXOC3, ZNF76, SLC44A2, CCNL2, DCAF15, CCS, SIRT7, FBXO44, NAGLU, TNK2, MED24, DNAJB2, LMF2, PML, RFNG, LDOC1, C6orf136,
PLXND1, GNL1, TYK2, HNRNPA0, TSPAN4, RTL8A, RNF167, AGPAT1, CDH24, PNKP, GTF2H4, KCTD13, COL11A2, SF3A1, GIGYF1, ANAPC2, WIPI2, RP11-274B21.4, DCST2, SDR39U1, CTDSP1, TBKBP1, FAM193B, ARRDC1, TSC2,
MUS81, POFUT2, PKN1, PLCD3, CLCN7, CHMP1A, TELO2, ENG, NFE2L1, PACS1, UCKL1, MGAT1, SCAMP4, GRN, CD248, SAP25, GSK3A, SPOUT1, TCF7L1, ACTMAP, ZGLP1, VPS28, MZF1, CHTF8, ZNF362,
ABTB1, SAMD10, TPD52L2, ADAM11, PBXIP1, MAPK8IP3, PIP5K1C, SLC39A1, FLYWCH1, ZNF319, SIN3B, MTA1, FOXS1, IRF3, UBALD1, RP4-740C4.5, ZYX, RP11-864I4.1, PRPF19, STRADA, TCF25, ATN1, NSUN5P1, CTDNEP1, CYGB
